Gene set: regulation of nitric oxide metabolic process
Species: Homo sapiens
Database: Harmonizome dataset GO Biological Process Annotations 2023
Description: Any process that modulates the frequency, rate or extent of the chemical reactions and pathways involving nitric oxide, nitrogen monoxide (NO), a colorless gas only slightly soluble in water. (Gene Ontology, GO_0080164)
Link: http://amigo.geneontology.org/amigo/term/GO_0080164
Set type: biological process
Association: gene-biological process associations from curated gene annotations
Measurement: association by literature curation

Genes (8):
- CD47 (CD47 molecule)
- CX3CR1 (C-X3-C motif chemokine receptor 1)
- JAK2 (Janus kinase 2)
- NOS1AP (nitric oxide synthase 1 adaptor protein)
- RAC1 (Rac family small GTPase 1)
- SELENOS (selenoprotein S)
- SIRPA (signal regulatory protein alpha)
- TMEM106A (transmembrane protein 106A)
